LINC00366
Homo sapiens, Enrichr library lncHUB lncRNA Co-Expression

Set type: genes whose expression correlates most with the named gene across public RNA-seq samples
Resource: https://amp.pharm.mssm.edu/lnchub/

Genes (100):
ADAM18, ARGFX, ARID3B, ATAD3B, CATSPER4, CCDC157, CRIPTO, DND1, DNMT3A, DNMT3B, DNMT3L, DPPA2, DPPA3, DPPA4, FBXO36, FGF8, FLVCR1, FOXH1, FRAT2, GDF3, GSG1, HES3, HESX1, HOXB1, IGDCC3,
IGF2BP1, JARID2, KDM4E, KHDC1L, KLF17, KLF18, L1TD1, LIN28A, LIN28B, LMNTD1, MAD2L2, MBD3L2, MBD3L2B, MBD3L3, MBD3L4, MBD3L5, MRS2, NFILZ, NLRP2, NLRP7, NODAL, NUDT15, OR1A1, OR2B2, OR4D11,
OR51B6, OR51C1, OR51I2, OR52B6, OR52H1, OR6C75, OR6S1, OR9Q1, POU5F1, POU5F1B, PRAMEF12, PRAMEF20, PRDM14, PROP1, PRR23B, RBPMS2, RIMKLB, RXFP1, SALL4, SEPHS1, SLC7A3, SP8, TBR1, TEAD4, TERF1,
TET1, TGM7, TMSB15B, TNFRSF8, TPRX1, TRIM60, TRIM64, TRIM64B, TRIM64C, TRIM71, TRIM75, TRIML2, USP44, UTF1, ZAR1, ZFP57, ZIC3, ZNF398, ZNF589, ZNF600, ZNF723, ZPLD1, ZSCAN10, ZSCAN2, ZYG11A
